# PC(20:5(5Z,8Z,11Z,14Z,17Z)/22:2(13Z,16Z))

Organism: Homo sapiens
Source: Harmonizome dataset HMDB Metabolites of Enzymes
Set type: metabolite
Association: protein-metabolite associations by manual literature curation
Measurement: association by literature curation

Genes (77):
PLA2G4E, PLA2G5, PLCD3, PITPNM2, PLA2G4F, ATP8B1, PLD1, APOA5, ATP11C, PEBP1, PITPNA, SCGB1A1, PLA2G2C, ARFGAP1, PLA2G4C, PLD4, ATP8B4, PITPNB, PCTP, CHKA, ATP8A2, ATP11B, LPCAT2, ATP10D, ATP8B3,
PLA2G2F, PLA2G2E, CLC, PLA2G2A, PEBP4, LCAT, PLSCR4, PLB1, PLD2, PLSCR3, PLA2G4A, ATP11A, ABCB4, BDH1, PLSCR2, PEMT, SGMS1, ATP10A, LYPLA1, ATP8B2, LYPLA2, SGMS2, PCYT1A, PLTP, PLA2G4D,
ATP9A, LPCAT3, PITPNM3, PLSCR1, PLA2G3, CEPT1, PLA2G12B, LPCAT1, PLA2G10, PLA2G15, PLA2G6, PLD3, ATP10B, PLA2G4B, MOGAT2, CHPT1, LRAT, PLSCR5, PLD6, PCYT1B, PLA2G1B, PITPNM1, PLA2G12A, PTDSS1, ATP8A1,
PNPLA6, PLA2G2D

Link: http://www.hmdb.ca/metabolites/HMDB08514
